Organism: Homo sapiens
Source: Harmonizome dataset GeneRIF Biological Term Annotations
Set type: biological term
Association: gene-biological term associations from literature-supported statements describing functions of genes
Measurement: association by literature curation

Genes (8):
- DCLRE1A (DNA cross-link repair 1A)
- ERCC1 (ERCC excision repair 1, endonuclease non-catalytic subunit)
- ERCC4 (ERCC excision repair 4, endonuclease catalytic subunit)
- NEIL1 (nei like DNA glycosylase 1)
- RAD52 (RAD52 DNA repair protein)
- SLX4 (SLX4 structure-specific endonuclease subunit)
- TERF2 (telomeric repeat binding factor 2)
- USP45 (ubiquitin specific peptidase 45)

Set: xpfercc1
